tracheal tip cell
Drosophila melanogaster, FlyBase phenotype annotations (phenotypic class, or the anatomical structure affected)

Cell at the tip of a developing trachea. There are two types: tracheal or terminal cells.

Identifier: FBbt:00005051
Synonyms: pantip cell
Parent terms: is a somatic precursor cell
Child terms with annotated genes: tracheal fusion cell (7); terminal tracheal cell (95)

Genes whose perturbation gives this phenotype (1):
- btl (breathless): btl<H82Δ3> PMID:12015974

Further genes annotated to more specific terms (96):
2L1629, 2L1923, 2L2084, 2L2218, 2L2806, 2L2853, 2L2944, 2L3047, 2L3120, 2L3193, 2L3244, 2L3393, 2L3807, 2L4105, 2L4117, 2L4155, 2L4515, 2L4771, aop, aPKC, appaloosa, Archease, asthmatic, baz, black-hole,
bor, bs, bulgy, carbuncle, CCT3, Cdc42, Cds, creeper, curlicue, cystic-lumens, dark-matter, Dhc64C, Dlic, Dsor1, E2f1, ed, flz, GckIII, Hakai, Hph, ich, IKKepsilon, InR, ivy, kkv,
knk, liquid-filled, littoral, Membrin, mir-14, missing-parts, Mtp, mys, Nsf2, paltry, panting, par-6, piddling, pnt, pyd, Rab5, Rbcn-3A, Rbcn-3B, Rbsn-5, Rca1, rhea, Sac1, scrub, Sdc, shi,
short-round, shot, small-potatoes, spikes, stumps, sty, Syx7, Tango1, tiny-tubes, topiary, truncated, Tsc1, TSG101, Vha13, Vha26, Vps45, wavy-lumens, wkd, wobbly-lumens, wts, Zif
